Absent toenail
Homo sapiens, DisGeNET, all sources

UMLS: C1844555
Class: Congenital Abnormality

Score 0.1 to 0.3 (11):
- APC (APC regulator of Wnt signaling pathway)
- ATP6V1B2 (ATPase H+ transporting V1 subunit B2)
- BCR (BCR activator of RhoGEF and GTPase)
- COL7A1 (collagen type VII alpha 1 chain)
- CRKL (CRK like proto-oncogene, adaptor protein)
- LBR (lamin B receptor)
- LRP4 (LDL receptor related protein 4)
- MMP1 (matrix metallopeptidase 1)
- MAPK1 (mitogen-activated protein kinase 1)
- WNT7A (Wnt family member 7A)
- PORCN (porcupine O-acyltransferase)
